Organism: Homo sapiens
Source: Enrichr library Rummagene transcription factors
Set type: gene sets mined from supplementary tables of open-access papers
Resource: https://rummagene.com/

Genes (11):
- HDAC1 (histone deacetylase 1)
- CREBBP (CREB binding lysine acetyltransferase)
- KAT2B (lysine acetyltransferase 2B)
- ZNF143 (zinc finger protein 143)
- SP1 (Sp1 transcription factor)
- NFATC1 (nuclear factor of activated T cells 1)
- ELK1 (ETS transcription factor ELK1)
- TCF7L2 (transcription factor 7 like 2)
- FOXA2 (forkhead box A2)
- PML (PML nuclear body scaffold)
- STAT2 (signal transducer and activator of transcription 2)

Set: PMC7426400-Data Sheet 1.docx-23-ATF2 ATF2
Study: PMC7426400
